Base Excision Repair R-HSA-73884
Homo sapiens, Enrichr library Reactome 2022

Set type: genes taking part in a curated pathway
Resource: https://reactome.org/download-data

Genes (72):
- ACD (ACD shelterin complex subunit and telomerase recruitment factor)
- ADPRS (ADP-ribosylserine hydrolase)
- APEX1 (apurinic/apyrimidinic endodeoxyribonuclease 1)
- FEN1 (flap structure-specific endonuclease 1)
- H2AB1 (H2A.B variant histone 1)
- H2AC14 (H2A clustered histone 14)
- H2AC19 (H2A clustered histone 19)
- H2AC20 (H2A clustered histone 20)
- H2AC4 (H2A clustered histone 4)
- H2AC6 (H2A clustered histone 6)
- H2AC7 (H2A clustered histone 7)
- H2AJ (H2A.J histone)
- H2AX (H2A.X variant histone)
- H2AZ1 (H2A.Z variant histone 1)
- H2AZ2 (H2A.Z variant histone 2)
- H2BC1 (H2B clustered histone 1)
- H2BC11 (H2B clustered histone 11)
- H2BC12 (H2B clustered histone 12)
- H2BC12L (H2B clustered histone 12 like)
- H2BC13 (H2B clustered histone 13)
- H2BC14 (H2B clustered histone 14)
- H2BC15 (H2B clustered histone 15)
- H2BC17 (H2B clustered histone 17)
- H2BC21 (H2B clustered histone 21)
- H2BC26 (H2B clustered histone 26)
- H2BC3 (H2B clustered histone 3)
- H2BC4 (H2B clustered histone 4)
- H2BC5 (H2B clustered histone 5)
- H2BC9 (H2B clustered histone 9)
- H3-4 (H3.4 histone, cluster member)
- H4C15 (H4 clustered histone 15)
- LRIG1 (leucine rich repeats and immunoglobulin like domains 1)
- LRIG3 (leucine rich repeats and immunoglobulin like domains 3)
- MBD4 (methyl-CpG binding domain 4, DNA glycosylase)
- MPG (N-methylpurine DNA glycosylase)
- MUTYH (mutY DNA glycosylase)
- NEIL1 (nei like DNA glycosylase 1)
- NEIL2 (nei like DNA glycosylase 2)
- NEIL3 (nei like DNA glycosylase 3)
- NTHL1 (nth like DNA glycosylase 1)
- OGG1 (8-oxoguanine DNA glycosylase)
- PARG (poly(ADP-ribose) glycohydrolase)
- PARP1 (poly(ADP-ribose) polymerase 1)
- PARP2 (poly(ADP-ribose) polymerase 2)
- PCNA (proliferating cell nuclear antigen)
- PNKP (polynucleotide kinase 3'-phosphatase)
- POLD1 (DNA polymerase delta 1, catalytic subunit)
- POLD2 (DNA polymerase delta 2, accessory subunit)
- POLD3 (DNA polymerase delta 3, accessory subunit)
- POLD4 (DNA polymerase delta 4, accessory subunit)
- POLE (DNA polymerase epsilon, catalytic subunit)
- POLE2 (DNA polymerase epsilon 2, accessory subunit)
- POLE3 (DNA polymerase epsilon 3, accessory subunit)
- POLE4 (DNA polymerase epsilon 4, accessory subunit)
- POLG2 (DNA polymerase gamma 2, accessory subunit)
- POLR1A (RNA polymerase I subunit A)
- POLR1B (RNA polymerase I subunit B)
- POT1 (protection of telomeres 1)
- RFC2 (replication factor C subunit 2)
- RFC3 (replication factor C subunit 3)
- RFC4 (replication factor C subunit 4)
- RFC5 (replication factor C subunit 5)
- RPA3 (replication protein A3)
- SLC19A1 (solute carrier family 19 member 1)
- SMUG1 (single-strand-selective monofunctional uracil-DNA glycosylase 1)
- TDG (thymine DNA glycosylase)
- TERF1 (telomeric repeat binding factor 1)
- TERF2 (telomeric repeat binding factor 2)
- TERF2IP (TERF2 interacting protein)
- TINF2 (TERF1 interacting nuclear factor 2)
- UNG (uracil DNA glycosylase)
- XRCC1 (X-ray repair cross complementing 1)
